Disease: methylmalonic acidemia cblB type
Species: Mus musculus
Database: Alliance of Genome Resources disease annotations
Description: A methylmalonic acidemia characterized by autosomal recessive inheritance, defects in the synthesis of AdoCbl, vitamin B12 therapy responsiveness and that has material basis in homozygous or compound heterozygous mutation in the MMAB gene on chromosome 12q24.
Identifier: DOID:0060743
Synonyms: cblB methylmalonic acidemia; cobalamin B disease; MACB; methylmalonic aciduria cblB type; methylmalonic aciduria, vitamin B12-responsive, due to defect in synthesis of adenosylcobalamin--cbl B; methylmalonic aciduria, vitamin B12-responsive, due to defect in synthesis of adenosylcobalamin, cblB complementation type
Parent terms: is a methylmalonic acidemia
Evidence codes: IEA electronic annotation

Associated genes (1):
- Mmab (methylmalonic aciduria (cobalamin deficiency) cblB type homolog (human)): implicated via orthology, IEA based on MMAB (Hsa)
